# sca

Organism: Homo sapiens
Source: Harmonizome dataset GeneRIF Biological Term Annotations
Set type: biological term
Association: gene-biological term associations from literature-supported statements describing functions of genes
Measurement: association by literature curation

A spinocerebellar degeneration that is characterized by degeneration of the cerebellum leading to loss of muscle coordination. (Human Disease Ontology, DOID_1441)

Genes (35):
- AFG3L2 (AFG3 like matrix AAA peptidase subunit 2)
- ATXN1 (ataxin 1)
- ATXN2 (ataxin 2)
- ATXN3 (ataxin 3)
- ATXN7 (ataxin 7)
- BDNF (brain derived neurotrophic factor)
- CASQ2 (calsequestrin 2)
- FGF14 (fibroblast growth factor 14)
- FOXH1 (forkhead box H1)
- G6PD (glucose-6-phosphate dehydrogenase)
- GRM1 (glutamate metabotropic receptor 1)
- GSTM1 (glutathione S-transferase mu 1)
- GSTT1 (glutathione S-transferase theta 1)
- HLA-DQB1 (major histocompatibility complex, class II, DQ beta 1)
- HLA-DRB1 (major histocompatibility complex, class II, DR beta 1)
- ITPR1 (inositol 1,4,5-trisphosphate receptor type 1)
- KCNC3 (potassium voltage-gated channel subfamily C member 3)
- KCND3 (potassium voltage-gated channel subfamily D member 3)
- KCNQ1 (potassium voltage-gated channel subfamily Q member 1)
- LPCAT1 (lysophosphatidylcholine acyltransferase 1)
- MYCN (MYCN proto-oncogene, bHLH transcription factor)
- PDE9A (phosphodiesterase 9A)
- PDGFA (platelet derived growth factor subunit A)
- PDYN (prodynorphin)
- PLEKHG4 (pleckstrin homology and RhoGEF domain containing G4)
- PRKCG (protein kinase C gamma)
- SMAD2 (SMAD family member 2)
- SMAD3 (SMAD family member 3)
- SNCA (synuclein alpha)
- SSTR1 (somatostatin receptor 1)
- SSTR2 (somatostatin receptor 2)
- SSTR5 (somatostatin receptor 5)
- TCF12 (transcription factor 12)
- TCF3 (transcription factor 3)
- TNFSF14 (TNF superfamily member 14)
